Relations of Homo sapiens OXLD1 in curated interaction databases, through Pathway Commons

OXLD1 interacts with AARS2 (IntAct/BioGRID) [PMID 26186194, 28514442, 33961781]; ACADVL (BioGRID) [PMID 26186194]; ACOT9 (BioGRID) [PMID 26186194]; ACSF3 (IntAct/BioGRID) [PMID 26186194, 28514442, 33961781]; AK4 (IntAct/BioGRID) [PMID 26186194, 28514442, 33961781]; ALAS1 (IntAct/BioGRID) [PMID 26186194, 28514442, 33961781]; ALDH5A1 (IntAct/BioGRID) [PMID 26186194, 28514442]; ATPAF2 (IntAct/BioGRID) [PMID 26186194, 28514442, 33961781]; AUH (BioGRID) [PMID 26186194, 28514442, 33961781]; C1orf220 (IntAct/BioGRID) [PMID 26186194, 28514442, 33961781]; CARS2 (IntAct/BioGRID) [PMID 26186194, 28514442, 33961781]; CENPM (IntAct/BioGRID) [PMID 28514442]; CETN3 (BioGRID) [PMID 26186194]; CLPX (BioGRID) [PMID 26186194]; CPT2 (BioGRID) [PMID 26186194]; DBT (BioGRID) [PMID 33961781]; FMC1 (IntAct/BioGRID) [PMID 26186194, 28514442, 33961781]; GLDC (BioGRID) [PMID 26186194]; GLS (BioGRID) [PMID 26186194]; GRPEL2 (IntAct/BioGRID) [PMID 26186194, 28514442, 33961781]; HIBCH (IntAct/BioGRID) [PMID 26186194, 28514442, 33961781]; HSD17B8 (IntAct/BioGRID) [PMID 26186194, 28514442, 33961781]; HSPB9 (BioGRID) [PMID 33961781]; HVCN1 (IntAct/BioGRID) [PMID 26186194, 28514442]; IBA57 (IntAct/BioGRID) [PMID 26186194, 28514442].
OXLD1 interacts with LCN15 (BioGRID) [PMID 33961781]; LINC03122 (IntAct/BioGRID) [PMID 28514442, 33961781]; MGME1 (BioGRID) [PMID 26186194]; MMAB (IntAct/BioGRID) [PMID 26186194, 28514442]; MMUT (BioGRID) [PMID 26186194]; MOCS1 (IntAct/BioGRID) [PMID 26186194, 28514442, 33961781]; MTG2 (IntAct/BioGRID) [PMID 26186194, 28514442, 33961781]; MTIF2 (BioGRID) [PMID 26186194]; NARS2 (IntAct/BioGRID) [PMID 26186194, 28514442, 33961781]; NDUFAF5 (IntAct/BioGRID) [PMID 26186194, 28514442, 33961781]; NDUFAF7 (IntAct/BioGRID) [PMID 26186194, 28514442, 33961781]; NUDT19 (IntAct/BioGRID) [PMID 26186194, 28514442]; PDK1 (BioGRID) [PMID 26186194, 28514442, 33961781]; PDSS2 (IntAct/BioGRID) [PMID 26186194, 28514442, 33961781]; POLG (IntAct/BioGRID) [PMID 26186194, 28514442, 33961781]; POLRMT (BioGRID) [PMID 26186194]; PRKD2 (BioGRID) [PMID 30652415]; PRORP (IntAct/BioGRID) [PMID 26186194, 28514442, 33961781]; PUS1 (IntAct/BioGRID) [PMID 26186194, 28514442, 33961781]; RNASE13 (BioGRID) [PMID 33961781]; SIRT3 (IntAct/BioGRID) [PMID 28514442]; TMEM38A (IntAct/BioGRID) [PMID 28514442]; TOP3A (IntAct/BioGRID) [PMID 26186194, 28514442, 33961781]; TRMT2B (IntAct/BioGRID) [PMID 26186194, 28514442, 33961781]; TRMT61B (IntAct/BioGRID) [PMID 26186194, 28514442, 33961781].
OXLD1 interacts with TSFM (IntAct/BioGRID) [PMID 26186194, 28514442]; UQCC1 (IntAct/BioGRID) [PMID 26186194, 28514442, 33961781]; UQCC2 (IntAct/BioGRID) [PMID 26186194, 28514442].